Organism: Rattus norvegicus
Source: Gene Ontology annotations
Aspect: cellular component
Evidence codes: IBA biological aspect of ancestor; IEA electronic annotation; ISO sequence orthology

Genes annotated directly (2):
- Zpbp2: part of, IBA; IEA; ISO
- Zpbp: part of, IBA; ISO

Genes annotated directly: part of, ISO (6):
Hspa1a Hspa1b Cct6a Tcp1 Hspa1l C4bpa

Genes annotated directly: part of, IEA; ISO (4):
Cct8 Cct2 Cct4 Cct3

GO term: zona pellucida receptor complex
A multisubunit complex comprising the chaperonin-containing T-complex and several other components involved in mediating sperm-oocyte Interaction.
Identifier: GO:0002199
Parent terms: is a protein-containing complex
